Gene set: GOBP_CELLULAR_RESPONSE_TO_COPPER_ION
Species: Homo sapiens
Database: MSigDB 2026.2.Hs, GO biological process
Description: cellular response to copper ion
Exact source: GO:0071280

Members (26):
- DAXX (death domain associated protein)
- AQP2 (aquaporin 2)
- HSF1 (heat shock transcription factor 1)
- AQP1 (aquaporin 1 (Colton blood group))
- PRND (prion like protein doppel)
- MT1M (metallothionein 1M)
- MT3 (metallothionein 3)
- MAP1LC3A (microtubule associated protein 1 light chain 3 alpha)
- MT1X (metallothionein 1X)
- MT2A (metallothionein 2A)
- BECN1 (beclin 1)
- MT1E (metallothionein 1E)
- MT4 (metallothionein 4)
- CYP1A1 (cytochrome P450 family 1 subfamily A member 1)
- MT1H (metallothionein 1H)
- ATP7B (ATPase copper transporting beta)
- APP (amyloid beta precursor protein)
- BACE1 (beta-secretase 1)
- MT1HL1 (metallothionein 1H like 1)
- PRNP (prion protein (Kanno blood group))
- MT1DP (metallothionein 1D, pseudogene)
- MT1A (metallothionein 1A)
- MT1G (metallothionein 1G)
- SNCA (synuclein alpha)
- MT1B (metallothionein 1B)
- MT1F (metallothionein 1F)
